Organism: Homo sapiens
Source: Harmonizome dataset GeneRIF Biological Term Annotations
Set type: biological term
Association: gene-biological term associations from literature-supported statements describing functions of genes
Measurement: association by literature curation

Genes (13):
- CD44 (CD44 molecule (IN blood group))
- NDRG1 (N-myc downstream regulated 1)
- PPARA (peroxisome proliferator activated receptor alpha)
- STAT5A (signal transducer and activator of transcription 5A)
- SRY (sex determining region Y)
- PLIN2 (perilipin 2)
- SDC1 (syndecan 1)
- HIF1A (hypoxia inducible factor 1 subunit alpha)
- VCAM1 (vascular cell adhesion molecule 1)
- VAV1 (vav guanine nucleotide exchange factor 1)
- GATA1 (GATA binding protein 1)
- LRP1 (LDL receptor related protein 1)
- STAT1 (signal transducer and activator of transcription 1)

Gene list: differentiationrelated
